Compound: BETAMETHASONE VALERATE
Species: Homo sapiens
Database: DSigDB
Evidence: approved drug, PubChem bioassay activity

Targets (2):
- AR (androgen receptor): Potency 0.0049 uM; Ratio Potency (uM) 0.00640565 uM; Potency 0.0078 uM
- NR3C1 (nuclear receptor subfamily 3 group C member 1): Ratio Potency (uM) 0.00180536 uM; Potency 0.0019 uM
